Leishmaniasis, Cutaneous
Homo sapiens, DisGeNET, curated associations

UMLS: C0023283
Class: Disease or Syndrome

Associated genes (8):
- IFNG (interferon gamma): score 0.40; CTD; 3 papers
- IL10 (interleukin 10): score 0.40; CTD; 1 papers
- TNF (tumor necrosis factor): score 0.40; CTD; 1 papers
- IL4 (interleukin 4): score 0.39; CTD; 1 papers
- IL1B (interleukin 1 beta): score 0.33; CTD; 1 papers
- CCL2 (C-C motif chemokine ligand 2): score 0.33; CTD; 1 papers
- CXCL8 (C-X-C motif chemokine ligand 8): score 0.31; CTD; 1 papers
- MMP2 (matrix metallopeptidase 2): score 0.30; CTD; 1 papers
